Organism: Caenorhabditis elegans
Source: WormEnrichr library GO Biological Process GeneRIF
Set type: genes linked to the term through PubMed papers that mention both

Genes (10):
daf-16, hif-1, isp-1, jnk-1, ndx-1, nuo-6, prdx-3, skn-1, sod-2, sod-3

Gene set: cellular response to superoxide (GO:0071451)
